# familial erythrocytosis 8

Organism: Homo sapiens
Source: Alliance of Genome Resources disease annotations
Evidence codes: IAGP association of genotype and phenotype

A primary polycythemia characterized by erythrocytosis and in some cases hemolytic anemia that has material basis in homozygous or compound heterozygous mutation in the BPGM gene on chromosome 7q33.

Associated genes (1):
- BPGM (bisphosphoglycerate mutase): implicated, IAGP PMID:1421379; IAGP

Identifier: DOID:0111630
Synonyms: Bisphosphoglycerate Mutase Deficiency; BISPHOSPHOGLYCEROMUTASE DEFICIENCY; BPGM DEFICIENCY; DEFICIENCY OF BISPHOSPHOGLYCERATE MUTASE; diphosphoglycerate mutase deficiency of erythrocyte; DPGM deficiency
Parent terms: is a primary polycythemia; is a inherited metabolic disorder
